5-alpha-androstane-3-beta,17-beta-diol dehydrogenase (NADP+) activity
Macaca mulatta, Gene Ontology annotations

Catalysis of the reaction: 5-alpha-androstane-3-beta,17-beta-diol + NADP+ = 17-beta-hydroxy-5-alpha-androstan-3-one + H+ + NADPH.

Identifier: GO:0047024
Synonyms: 5alpha-androstane-3beta,17beta-diol dehydrogenase activity
Parent terms: is a 3-beta-hydroxysteroid 3-dehydrogenase (NADP+) activity
Aspect: molecular function
Evidence codes: IBA biological aspect of ancestor; IEA electronic annotation; ISS sequence or structural similarity

Genes annotated directly (2):
- LOC720399: enables, IBA; IEA
- HSD3B1 (hydroxy-delta-5-steroid dehydrogenase, 3 beta- and steroid delta-isomerase 1): enables, IEA; ISS

Genes annotated directly: enables, IEA (7):
- HSD17B7 (hydroxysteroid 17-beta dehydrogenase 7)
- AKR1C1 (aldo-keto reductase family 1, member C1 (dihydrodiol dehydrogenase 1; 20-alpha (3-alpha)-hydroxysteroid dehydrogenase))
- AKR1D1 (aldo-keto reductase family 1 member D1)
- LOC711440 (aldo-keto reductase family 1 member C3)
- AKR1C2 (aldo-keto reductase family 1, member C2)
- LOC722496 (aldo-keto reductase family 1 member C8)
- HSD17B6 (hydroxysteroid 17-beta dehydrogenase 6)
